Organism: Xenopus tropicalis
Source: Gene Ontology annotations
Aspect: biological process
Evidence codes: ISS sequence or structural similarity

Genes annotated directly (1):
- nemp1 (nuclear envelope integral membrane protein 1): acts upstream of or within, ISS

GO term: erythrocyte maturation
A developmental process, independent of morphogenetic (shape) change, that is required for an erythrocyte to attain its fully functional state.
Identifier: GO:0043249
Synonyms: RBC maturation; red blood cell maturation
Parent terms: is a cell maturation; part of erythrocyte development
Child terms with annotated genes: enucleate erythrocyte maturation (1)
